Gene set: GOBP_POST_TRANSLATIONAL_PROTEIN_TARGETING_TO_MEMBRANE_TRANSLOCATION
Species: Homo sapiens
Database: MSigDB 2026.2.Hs, GO biological process
Description: post-translational protein targeting to membrane, translocation
Exact source: GO:0031204

Members (11):
HSPA5 SEC61A1 SEC61A2 SEC61B SEC61G SEC62 SEC63 SSR1 SSR2 SSR3 SSR4
